GO term: erythrocyte development
Species: Canis lupus familiaris
Database: Gene Ontology annotations
Description: The process whose specific outcome is the progression of an erythrocyte over time, from its formation to the mature structure.
Identifier: GO:0048821
Synonyms: RBC development; red blood cell development
Parent terms: is a myeloid cell development; part of erythrocyte differentiation
Child terms with annotated genes: erythrocyte maturation (4); enucleate erythrocyte development (1); nucleate erythrocyte development (1)
Aspect: biological process
Evidence codes: IBA biological aspect of ancestor; IEA electronic annotation

Genes annotated directly: involved in, IBA (7):
- LOC100855634 (hemoglobin subunit zeta-like)
- HBA
- A0A8I3P9J1
- LOC609402 (hemoglobin subunit beta-like)
- LOC485255 (hemoglobin subunit epsilon-2)
- HBB
- HBM (hemoglobin subunit mu)

Genes annotated directly: involved in, IEA (8):
ABCB10 ALAS1 ALAS2 DMTN GATA1 MED1 SH2B3 SLC25A40

Further genes annotated to more specific terms (5):
EPO, G6PD, NEMP1, SMIM1, ZBTB7A
